Transcription factor: nhr-86 (Nuclear hormone receptor family member nhr-86) (part 2 of 3)
Species: Caenorhabditis elegans
Database: TF2DNA, genes with a predicted binding site upstream

Predicted targets, continued:
F49D11.4, F49D11.6, F49D11.7, F49E11.8, F49E12.10, F49F1.12, F49F1.14, F49F1.7, F49F1.9, F49H12.4, F49H6.15, F52A8.1, F52B5.2, F52C12.6, F52C6.12, F52D10.2, F52D10.4, F52D10.6, F52E1.17, F52E1.2, F52F10.2, F52G3.1, F52G3.3, F52H3.6, F53A2.11,
F53A2.3, F53A3.1, F53A9.9, F53B1.3, F53B1.8, F53B1.9, F53B2.1, F53B2.5, F53B2.8, F53B3.6, F53B6.4, F53B6.7, F53B7.4, F53C3.1, F53C3.4, F53C3.7, F53E10.1, F53E4.1, F53E4.2, F53F1.3, F53F4.11, F53F8.6, F53G12.8, F53G12.9, F53G2.8,
F53H2.1, F53H2.3, F53H4.2, F54B11.7, F54B8.1, F54B8.4, F54C1.1, F54C1.6, F54C9.14, F54C9.3, F54D1.1, F54D10.5, F54D10.9, F54D12.1, F54D12.10, F54D12.2, F54D5.15, F54D8.6, F54E12.2, F54E7.9, F54F11.1, F54F12.2, F54F2.7, F54F7.3, F54F7.8,
F54F7.9, F54H5.3, F55A11.1, F55A11.6, F55A11.8, F55A3.7, F55A4.4, F55A4.7, F55C12.2, F55C12.4, F55C12.6, F55C7.2, F55C9.11, F55C9.14, F55C9.6, F55F8.3, F55F8.8, F55G1.1, F55G1.15, F55G1.6, F55G11.2, F55H12.2, F55H12.7, F55H2.7, F56A11.4,
F56A4.10, F56A4.11, F56A4.6, F56A6.5, F56A8.4, F56A8.5, F56A8.8, F56B3.11, F56B3.3, F56B3.9, F56C11.5, F56C3.5, F56C4.2, F56C9.10, F56C9.8, F56D5.3, F56D5.9, F56D6.8, F56F4.8, F56G4.6, F56G4.7, F56H11.2, F56H6.13, F56H6.3, F56H6.4,
F56H9.8, F57A10.2, F57B1.1, F57B1.6, F57B1.8, F57B7.2, F57B9.3, F57C12.6, F57C2.4, F57F5.3, F57G4.11, F57H12.5, F57H12.6, F58A4.1, F58A6.2, F58B3.4, F58B4.7, F58B6.1, F58D12.3, F58D2.4, F58E2.4, F58E6.11, F58E6.8, F58F6.3, F58F9.1,
F58F9.11, F58F9.3, F58F9.4, F58G1.13, F58G1.9, F58G11.4, F58H1.5, F58H1.6, F58H10.1, F59A1.15, F59A2.5, F59A3.10, F59A3.13, F59A3.7, F59A6.11, F59A6.12, F59A6.3, F59A7.11, F59B1.2, F59B2.12, F59B2.14, F59B2.8, F59C12.3, F59C6.12, F59C6.16,
F59C6.3, F59D12.3, F59D6.1, F59E11.2, F59E11.7, F59E12.1, F59E12.3, F59E12.8, F59F3.6, F59F4.3, F59F5.4, F59F5.7, F59G1.4, F59H6.14, F59H6.3, faah-2, faah-3, faah-4, fah-1, fahd-1, famh-136, fan-1, far-3, far-4, fars-1,
fars-2, fasn-1, fat-3, fat-5, fat-6, fat-7, fax-1, fbf-2, fbxa-10, fbxa-100, fbxa-101, fbxa-108, fbxa-111, fbxa-112, fbxa-114, fbxa-120, fbxa-127, fbxa-13, fbxa-135, fbxa-137, fbxa-14, fbxa-142, fbxa-148, fbxa-149, fbxa-15,
fbxa-152, fbxa-153, fbxa-156, fbxa-16, fbxa-160, fbxa-174, fbxa-178, fbxa-179, fbxa-188, fbxa-189, fbxa-192, fbxa-194, fbxa-196, fbxa-2, fbxa-209, fbxa-21, fbxa-211, fbxa-213, fbxa-214, fbxa-22, fbxa-220, fbxa-24, fbxa-28, fbxa-29, fbxa-32,
fbxa-39, fbxa-4, fbxa-43, fbxa-44, fbxa-47, fbxa-48, fbxa-5, fbxa-51, fbxa-6, fbxa-78, fbxa-79, fbxa-83, fbxa-86, fbxa-89, fbxa-90, fbxa-91, fbxa-92, fbxa-97, fbxa-98, fbxa-99, fbxb-1, fbxb-10, fbxb-102, fbxb-104, fbxb-11,
fbxb-114, fbxb-115, fbxb-13, fbxb-18, fbxb-2, fbxb-26, fbxb-28, fbxb-34, fbxb-39, fbxb-47, fbxb-53, fbxb-55, fbxb-64, fbxb-65, fbxb-66, fbxb-74, fbxb-9, fbxb-90, fbxb-91, fbxb-96, fbxc-1, fbxc-15, fbxc-17, fbxc-2, fbxc-21,
fbxc-3, fbxc-35, fbxc-38, fbxc-39, fbxc-4, fbxc-42, fbxc-5, fbxc-50, fbxc-51, fbxc-58, fbxc-7, fbxl-4, fbxo-11.2, fcho-1, feh-1, fem-3, fhip-1, fib-1, fil-1, fil-2, fip-2, fip-4, fip-5, fip-7, fipp-1,
fipr-11, fipr-16, fipr-2, fipr-22, fipr-24, fipr-26, fipr-29, fipr-3, fipr-8, fis-2, fkb-1, fkb-3, fkb-5, fkh-10, fkh-2, fkh-3, fkh-8, flh-2, fln-1, fln-2, flp-11, flp-13, flp-2, flp-27, flp-4,
flp-5, fmo-2, fmo-3, fmo-4, fmo-5, fndc-1, fnip-2, fog-2, fox-1, fpn-1.3, frg-1, frh-1, frk-1, frm-10, frm-4, frm-7, frm-8, frpr-11, frpr-12, frpr-16, frpr-18, frpr-2, frpr-4, frpr-6, frpr-9,
fshr-1, ftn-1, ftn-2, ftr-1, fubl-1, fubl-2, fubl-4, fut-4, fzy-1, gab-1, gadr-4, gadr-5, gadr-6, gale-1, gana-1, gap-1, gap-2, gar-2, gba-2, gba-4, gbb-2, gbf-1, gcc-1, gck-3, gcn-2,
gcp-2.1, gcp-2.2, gcp-2.3, gcs-1, gcsh-1, gcy-14, gcy-15, gcy-19, gcy-20, gcy-23, gcy-25, gcy-29, gcy-33, gda-2, gdi-1, gegf-1, gei-1, gei-3, gei-4, gei-6, gen-1, gex-5, gfat-1, gfat-2, gfi-1,
gid-7, gkow-1, glam-4, glb-1, glb-10, glb-18, glb-26, glb-27, glb-33, glb-4, glb-6, glc-1, glc-4, glct-4, gld-1, gldi-3, gldi-6, gldi-7, glh-1, gln-6, glna-3, glo-1, glp-4, glr-1, glr-10,
glr-5, glr-6, glr-9, glrx-22, glt-1, glt-3, glt-5, glt-6, gly-1, gly-12, gly-15, gly-2, gly-21, gly-3, gly-5, gly-8, gmap-2, gmeb-1, gmeb-2, gmpr-1, gmps-1, gnrr-3, gob-1, gogo-1, golg-2,
got-2.2, gpa-1, gpa-10, gpa-11, gpa-12, gpa-13, gpa-15, gpa-9, gpb-1, gpcp-1, gpd-2, gpd-4, gpdh-3, gphr-2, gpn-1, gpr-2, gpx-1, gpx-3, grd-10, grd-11, grd-15, grd-16, grd-9, grk-2, grl-13,
grl-14, grl-21, grl-28, grl-6, grl-8, grld-1, grwd-1, gsa-1, gsnl-1, gst-1, gst-11, gst-16, gst-18, gst-2, gst-24, gst-28, gst-41, gst-42, gst-44, gst-5, gst-6, gst-7, gst-8, gsy-1, gta-1,
gtf-2F1, gtf-2H1, gtf-2H2C, gtl-1, gtnt-11, gtnt-16, gtnt-18, gtnt-20, gtnt-23, gtnt-28, gtnt-29, gtnt-32, gtnt-33, gtnt-34, gtnt-35, gtnt-36, gtnt-37, gtnt-40, gtnt-41, gtnt-42, gtnt-44, gtnt-45, gtnt-47, gtnt-51, gtnt-52,
gtnt-57, gtnt-6, gtnt-7, gtsf-1, guk-1, H01G02.3, H01M10.2, H02F09.2, H03E18.1, H03G16.6, H05L14.1, H06H21.8, H09F14.1, H09G03.1, H10D12.2, H10D18.5, H10E21.1, H10E21.5, H12D21.10, H12D21.3, H12D21.6, H12D21.9, H12I13.1, H12I19.8, H13N06.2,
H13N06.7, H14A12.3, H14E04.2, H14N18.2, H14N18.4, H17B01.2, H18N23.2, H19J13.2, H20E11.2, H20J04.1, H20J04.7, H21P03.10, H24K24.2, H25K10.1, H25K10.2, H28G03.2, H29C22.1, H32C10.1, H35N09.1, H37A05.4, H38K22.7, H42K12.3, H43E16.1, hadb-1, haf-3,
haly-1, hap-1, har-2, hasp-1, hasp-2, hbs-1, hcp-1, hda-1, hda-3, hdl-2, heh-1, hel-1, helq-1, hex-1, hex-4, hgap-1, hgap-2, hgrs-1, hhat-2, hif-1, hil-2, hil-3, him-19, him-5, hinf-1,
hint-1, hint-3, hip-1, hir-1, his-10, his-12, his-13, his-14, his-15, his-16, his-19, his-20, his-21, his-22, his-25, his-26, his-27, his-29, his-3, his-30, his-32, his-33, his-35, his-37, his-4,
his-40, his-41, his-42, his-43, his-44, his-47, his-49, his-5, his-51, his-52, his-53, his-54, his-57, his-58, his-59, his-6, his-65, his-66, his-67, his-68, his-7, his-8, his-9, hlh-1, hlh-10,
hlh-11, hlh-16, hlh-26, hlh-30, hlh-31, hlh-34, hlh-4, hlh-8, hmg-20, hmgs-1, hmit-1.3, hmp-1, hnd-1, homt-1, hop-1, hosl-1, hot-5, hpd-1, hpo-11, hpo-13, hpo-15, hpo-19, hpo-25, hpo-30, hpo-31,
hpo-37, hpo-39, hpo-40, hrg-10, hrg-3, hrg-5, hrg-9, hrpa-1, hrpf-2, hsd-1, hsd-3, hsp-12.2, hsp-16.1, hsp-16.11, hsp-16.48, hsp-16.49, hsp-4, hsp-70, hst-3.1, htip-2, htp-2, htp-3, htz-1, hum-2, hxk-1,
hxk-2, hzl-1, icap-1, icd-1, idhg-1, idi-1, idpa-2, idpa-3, idpp-1, idpp-11, idpp-12, idpp-2, idpp-5, ifa-3, ifas-1, ifas-2, ifas-3, ifb-2, ifc-1, ifc-2, ifd-1, ife-5, ifo-1, ift-43, ift-74,
ifta-2, ify-1, igcm-1, igcm-3, igdb-1, igdb-2, igeg-2, iglr-3, ilcr-1, ile-1, ile-2, ilkp-1, ilys-5, imb-2, immp-2, imp-3, inft-2, ins-1, ins-14, ins-15, ins-16, ins-18, ins-19, ins-20, ins-21,
ins-22, ins-24, ins-30, ins-33, ins-35, ins-37, ins-8, ins-9, ints-2, ints-8, ints-9, inx-13, inx-14, inx-15, inx-2, inx-20, ipla-2, ipla-4, ipla-5, ipla-6, irg-3, irg-4, irg-5, irg-6, irg-7,
irld-11, irld-14, irld-20, irld-22, irld-24, irld-26, irld-35, irld-38, irld-41, irld-43, irld-45, irld-46, irld-47, irld-49, irld-50, irld-52, irld-53, irld-57, irld-6, irld-60, irld-61, irld-63, irld-64, irld-65, irld-67,
irld-7, isp-1, istr-1, ivns-1, ivph-3, jamp-1, jkk-1, jmjd-3.1, jnk-1, jph-1, jtr-1, jud-4, K01A11.1, K01A11.3, K01A12.4, K01A2.4, K01A2.5, K01A6.5, K01B6.4, K01D12.10, K01D12.7, K01F9.2, K01G12.3, K01G5.10, K02B12.2,
K02C4.2, K02D10.3, K02E10.4, K02E10.7, K02E11.4, K02E2.1, K02E2.6, K02E7.10, K02E7.6, K02E7.7, K02F3.9, K02F6.3, K02F6.5, K02G10.15, K03A11.1, K03A11.6, K03B4.2, K03B4.8, K03B4.9, K03D3.2, K03D7.8, K03D7.9, K03H1.11, K03H6.5, K03H9.1,
K03H9.3, K04A8.2, K04C2.7, K04D7.6, K04F1.1, K04F10.2, K04F10.3, K04G11.1, K04G2.10, K04G2.7, K04G7.1, K05B2.2, K05C4.10, K05C4.5, K05C4.7, K05F1.10, K05F6.10, K05F6.14, K05G3.1, K06A4.10, K06A4.6, K06A4.7, K06A5.3, K06B4.3, K06G5.3,
K06H6.1, K06H6.2, K06H6.6, K06H7.2, K06H7.8, K07A1.10, K07A1.13, K07A1.15, K07A1.20, K07A1.3, K07A12.1, K07A12.5, K07B1.4, K07C11.10, K07C5.3, K07D4.4, K07E8.1, K07F5.8, K07G5.5, K07H8.2, K07H8.5, K07H8.9, K08A2.2, K08B12.1, K08B4.5,
K08B4.7, K08C7.1, K08C7.4, K08C7.7, K08C9.9, K08D10.11, K08D10.14, K08D10.9, K08D8.11, K08D8.6, K08D8.7, K08D9.9, K08E4.3, K08E4.4, K08E5.1, K08E5.6, K08E7.8, K08F4.12, K08F4.5, K08F9.1, K08F9.3, K08F9.4, K08H2.2, K08H2.3, K08H2.4,
K08H2.5, K09A9.6, K09A9.8, K09B3.1, K09C4.2, K09C6.1, K09C6.10, K09C6.2, K09C6.9, K09C8.7, K09C8.9, K09D9.9, K09E2.2, K09E9.3, K09F6.6, K09G1.1, K09G1.3, K09H11.15, K09H11.6, K09H9.5, K09H9.9, K10B2.4, K10B3.1, K10C2.6, K10C2.7,
K10C9.9, K10D11.5, K10D6.3, K10F12.6, K10F12.7, K10G4.10, K10G4.5, K10H10.13, K10H10.6, K11D12.11, K11E4.1, K11E8.7, K11G9.5, K11H12.5, K11H12.9, K11H3.3, K12C11.3, K12D12.4, K12D12.5, K12G11.6, K12H4.5, K12H4.7, K12H6.10, K12H6.12, K12H6.2,
K12H6.8, kat-1, kcmf-1, kcnl-1, kcnl-3, kgb-1, kin-1, kin-16, kin-19, kin-2, kin-34, kin-35, kin-6, kin-9, klf-1, klf-2, klo-1, klp-17, klp-18, klp-19, klp-20, klp-6, klu-2, kmo-2, knl-2,
kola-1, kri-1, krr-1, ksr-1, kvs-2, kvs-3, lact-3, lact-6, lact-8, lact-9, lad-2, lag-1, lagr-1, lam-1, lap-1, larp-5, lbp-3, lbp-5, lcmt-1, ldh-1, lea-1, lec-1, lec-10, lec-6, lelo-1,
let-19, let-23, let-268, let-355, let-504, let-607, let-70, let-721, let-756, let-765, let-805, let-92, let-99, lev-8, lgc-14, lgc-22, lgc-24, lgc-26, lgc-30, lgc-31, lgc-33, lgc-35, lgc-39, lgc-47, lgc-48,
lgc-5, lgc-51, lgc-52, lgc-56, lgc-57, lgc-7, lgc-8, lgc-9, lgx-1, lhfp-4, lias-1, lido-10, lido-16, lig-4, lim-4, lin-28, lin-29, lin-32, lin-33, lin-35, lin-37, lin-40, lin-45, lin-66, lin-8,
linc-114, lipl-2, lips-1, lips-10, lips-15, lips-7, lir-2, lis-1, lit-1, lite-1, lmd-4, lmp-2, lmtr-5, lntl-1, lon-8, lonp-2, lov-1, lpd-6, lpd-9, lpin-1, lpr-2, lpr-6, lron-12, lron-14, lron-15,
lron-6, lron-9, lrpr-1, lrr-1, lsl-1, lsm-8, lst-1, ltah-1.1, lurp-1, lurp-3, lys-1, lys-3, lys-4, lys-6, lys-8, lys-9, M01B2.12, M01B2.8, M01D7.1, M01D7.9, M01E10.3, M01E5.3, M01G12.14, M01G12.2, M01H9.2,
M02B1.3, M02B7.7, M02G9.4, M03B6.4, M03B6.5, M03E7.2, M04C3.1, M04C9.3, M04D5.4, M04D8.4, M04D8.5, M04F3.2, M04F3.4, M04F3.5, M04G7.2, M05B5.3, M05B5.7, M05D6.1, M05D6.8, M106.2, M110.3, M110.8, M116.1, M116.5, M117.4,
M151.2, M153.5, M162.15, M162.5, M163.10, M163.5, M163.6, M163.7, M163.9, M176.11, M176.4, M18.3, M195.2, M195.4, M199.2, M199.7, M199.9, M28.8, M28.9, M57.1, M6.11, M7.12, M70.1, M70.5, M79.2,
M88.4, mab-23, mab-31, mab-5, madd-3, madf-3, madf-4, madf-6, maea-1, maf-1, magi-1, magu-3, mak-1, malt-1, mam-2, mam-5, mam-7, manf-1, mans-2, mans-3, maoc-1, maph-1.2, mapk-15, marc-4, marc-5,
marc-6, mars-1, mask-1, mat-1, math-10, math-13, math-14, math-15, math-19, math-29, math-39, math-4, math-40, math-46, math-5, math-9, mau-8, mbf-1, mbk-1, mboa-2, mboa-3, mboa-4, mboa-5, mca-1, mca-3,
mcm-2, mcp-1, mct-1, mct-2, mct-3, mct-5, mct-6, mdt-10, mdt-17, mdt-20, mdt-21, mdt-22, mdt-26, mdt-29, mdt-30, mdt-31, mec-10, mec-18, mec-4, mec-5, mec-8, mec-9, melo-2, mes-1, mes-6,
mesp-1, met-1, metl-17, metl-6, metr-1, mex-1, mfsc-1, mfsd-8.3, mgl-2, mib-1, micu-1, micu-3, mig-13, mig-22, mig-32, mig-6, mihp-1, mip-2, mks-6, mlc-7, mlcd-1, mlk-1, mls-1, mlt-8, mltn-11,
mltn-13, mltn-2, mltn-4, mltn-9, mma-1, mmaa-1, mml-1, mnk-1, moag-4, mob-2, mob-4, moc-1, moc-6, mod-1, mog-4, mogs-1, mom-2, mop-25.1, mop-25.3, mpk-1, mps-3, mpst-1, mpst-3, mpst-4, mpst-6,
mpz-5, mrp-1, mrpl-10, mrpl-11, mrpl-18, mrpl-2, mrpl-23, mrpl-28, mrpl-40, mrpl-44, mrpl-46, mrpl-49, mrpl-53, mrpl-55, mrps-12, mrps-21, mrps-23, mrps-27, mrps-28, mrps-7, mrt-1, mrt-2, msh-4, msi-1, msp-142,
msp-19, msp-33, msp-38, msp-40, msp-49, msp-57, msp-59, msp-74, msra-1, msrp-1, msrp-2, msrp-3, msrp-5, msrp-6, msrp-7, mtcl-1, mtcu-2, mter-4, mth-2, mtig-1, mtk-1, mtm-5, mtm-6, mtq-2, mtr-4,
mtre-1, mua-3, mut-15, mut-7, mxl-1, myo-6, myrf-2, nab-1, nabp-1, nadk-2, nape-1, nas-14, nas-18, nas-19, nas-2, nas-20, nas-21, nas-24, nas-28, nas-31, nas-38, nas-4, nas-8, nas-9, nasp-1,
natc-2, nbet-1, nbs-1, nca-2, ncam-1, ncbp-2, nccd-1, ncs-2, ncs-3, ncs-7, ncx-1, ncx-3, ndc-80, ndg-4, ndrr-1, nduc-2, nduf-5, ndus-8, ndx-1, ndx-6, ndx-8, ndx-9, nep-15, nep-16, nep-17,
nep-2, nep-21, nep-24, nep-25, nep-26, nep-3, nep-7, nep-9, nex-1, nfya-1, nfyb-1, nhr-101, nhr-102, nhr-104, nhr-105, nhr-11, nhr-111, nhr-113, nhr-116, nhr-118, nhr-12, nhr-120, nhr-123, nhr-13, nhr-130,
nhr-132, nhr-135, nhr-136, nhr-137, nhr-14, nhr-140, nhr-141, nhr-142, nhr-145, nhr-147, nhr-149, nhr-15, nhr-153, nhr-161, nhr-162, nhr-169, nhr-171, nhr-181, nhr-185, nhr-190, nhr-199, nhr-202, nhr-203, nhr-204, nhr-205,
nhr-207, nhr-208, nhr-209, nhr-21, nhr-212, nhr-214, nhr-219, nhr-228, nhr-234, nhr-237, nhr-238, nhr-253, nhr-254, nhr-256, nhr-257, nhr-26, nhr-264, nhr-265, nhr-267, nhr-268, nhr-27, nhr-276, nhr-277, nhr-283, nhr-285,
nhr-290, nhr-37, nhr-4, nhr-43, nhr-45, nhr-47, nhr-5, nhr-50, nhr-51, nhr-52, nhr-57, nhr-58, nhr-59, nhr-61, nhr-62, nhr-65, nhr-67, nhr-69, nhr-7, nhr-71, nhr-78, nhr-82, nhr-88, nhr-9, nhr-94,
nhx-3, nhx-5, nhx-8, nipa-1, nit-1, nkat-1, nkat-3, nlg-1, nlp-1, nlp-101, nlp-119, nlp-14, nlp-19, nlp-20, nlp-23, nlp-3, nlp-31, nlp-32, nlp-33, nlp-40, nlp-41, nlp-46, nlp-47, nlp-48, nlp-49,
nlp-5, nlp-55, nlp-59, nlp-60, nlp-68, nlp-7, nlp-79, nlp-80, nlp-89, nlp-91, nlt-1, nmrk-1, nmur-1, nnt-1, noah-1, nob-1, nog-1, nol-10, nol-58, nonu-1, nova-1, npa-1, npax-1, npp-10, npp-14,
npp-18, npp-2, npp-3, npp-5, npp-9, npr-1, npr-10, npr-12, npr-14, npr-15, npr-17, npr-18, npr-22, npr-23, npr-28, npr-3, npr-32, npr-33, npr-39, npr-4, npr-41, npr-42, npr-43, nprl-2, nprt-1,
nra-3, nra-4, nrd-1, nrde-4, nrfl-1, nrx-1, nse-4, nspa-2, nspa-4, nspa-5, nspa-9, nspb-10, nspb-11, nspb-3, nspb-4, nspb-8, nspb-9, nspd-8, nspe-3, nspe-7, nspf-1, nspf-2, nspg-10, nspg-3, nspg-5,
nspg-7.2, nspg-8, nsph-1.2, nssp-13, nssp-14, nssp-17, nssp-18, nssp-23, nssp-24, nssp-30, nssp-34, nssp-36, nssp-40, nssp-47, nssp-49, nssp-50, nssp-52, nssp-55, nssp-56, nssp-57, nssp-63, nssp-64, nssp-66, nssp-7, nssp-74,
nssp-75, nssp-76, nssp-77, nssp-79, nssp-80, nssp-83, nssp-84, nssp-85, nssp-87, nssp-88, nst-1, nstp-1, nstp-10, nstp-3, nstp-5, nsun-4, nte-2, nth-1, ntr-2, nuaf-1, nuaf-3, nuc-1, nucb-1, numr-1, numr-2,
nuo-4, nurf-1, nxf-2, oac-10, oac-11, oac-12, oac-14, oac-15, oac-21, oac-26, oac-29, oac-31, oac-32, oac-39, oac-4, oac-41, oac-50, oac-53, oac-54, oac-7, oaz-1, obr-3, ocr-1, oct-2, odd-2,
odr-3, oef-1, oig-5, oig-8, oma-1, ops-1, ora-1, orc-5, osgn-1, osm-10, osm-12, osm-6, osm-7, osm-8, otpl-2, otpl-3, otpl-6, otpl-7, otub-1, oxa-1, pabp-2, pad-1, pad-2, pals-14, pals-17,
pals-19, pals-23, pals-24, pals-3, pals-31, pals-33, pals-36, pals-37, pals-4, pals-6, pals-8, panl-3, pap-1, papl-1, par-5, par-6, parg-2, parp-2, pars-1, pas-7, pat-12, pax-1, pbs-7, pcaf-1, pcbd-1,
pcca-1, pccb-1, pcf-11, pcp-3, pcyt-1, pcyt-2.2, PDB1.1, pdcd-2, pde-1, pde-2, pde-4, pde-5, pdi-6, pdl-1, pek-1, penr-1, perm-1, perm-2, pes-1, pes-5, pfd-1, pfd-4, pfn-1, pgal-1, pgap-3,
pgk-1, pgp-2, pgp-3, pgp-4, pgp-6, pgp-7, pgp-8, pgph-1, pha-1, pha-4, phat-1, phat-2, phat-3, phat-5, phat-6, phb-1, phf-10, phf-14, phf-15, phf-30, phf-31, phf-32, phka-1, phkb-1, pho-10,
pho-7, pho-8, php-3, phy-2, picd-1, pid-2, pif-1, pifk-1B, pigb-1, pigl-1, pign-1, pik-1, piki-1, pinn-4, pir-1, pitr-3, pitr-4, pitr-5, pitr-6, pkd-2, pkn-1, plc-1, plc-2, plc-3, plep-1,
plg-1, plk-3, plp-1, plp-2, plr-1, plst-1, plx-2, pmk-1, pmp-1, pmpl-1, pms-2, pmt-1, pnn-1, pnp-1, pod-1, polg-1, polk-1, pop-1, popl-1, popl-4, pot-2, ppcd-1, pph-4.1, pph-7, pps-1,
pptr-2, pqe-1, pqn-10, pqn-13, pqn-16, pqn-22, pqn-24, pqn-31, pqn-42, pqn-52, pqn-53, pqn-59, pqn-63, pqn-72, pqn-74, pqn-83, pqn-87, pqn-89, pqn-92, prcc-1, prdx-2, prdx-6, prg-2, prk-1, prkl-1,
prp-17, prp-3, prp-31, prp-40, prp-6, prx-10, prx-11, prx-12, prx-13, prx-2, prx-5, prx-6, psf-1, psf-3, psme-3, psr-1, pssy-1, pssy-2, pst-2, pstk-1, ptc-2, ptc-3, ptd-2, ptp-1, ptp-3,
ptp-5.3, ptp-8, ptps-1, ptr-11, ptr-12, ptr-13, ptr-14, ptr-2, ptr-22, ptrg-1, pud-4, pudl-1, pudl-2, puf-12, pugs-1, pugs-5, pugs-7, pugs-8, pup-2, pus-1, pygl-1, pyk-1, pyp-1, qui-1, R01B10.2,
R01E6.5, R01H10.4, R01H2.8, R02C2.1, R02D3.8, R02D5.1, R02D5.9, R02E12.4, R02E4.1, R02E4.3, R03A10.5, R03C1.1, R03G8.1, R03G8.3, R03G8.4, R03H10.5, R03H10.7, R04B3.3, R04D3.3, R04E5.8, R05A10.1, R05A10.2, R05A10.4, R05A10.5, R05D3.3,
R05D3.5, R05D3.8, R05D3.9, R05F9.7, R05G6.11, R05G6.12, R05G9.5, R05H10.1, R05H10.3, R05H10.7, R05H11.2, R05H5.4, R06A10.5, R06B10.1, R06B10.7, R07A4.2, R07A4.4, R07B1.11, R07B1.13, R07B1.6, R07B1.7, R07B7.8, R07B7.9, R07C12.4, R07E4.3,
R07E4.5, R07E5.17, R08A2.5, R08D7.5, R08D7.7, R08E3.2, R08E5.1, R08F11.1, R08F11.4, R08H2.10, R09A8.1, R09B5.11, R09D1.12, R09D1.14, R09E10.13, R09F10.3, R09F10.8, R09H10.1, R09H10.6, R09H10.7, R106.5, R10D12.1, R10D12.6, R10E11.5, R10E11.6,
R10E4.3, R10E4.6, R10E9.3, R10H10.4, R119.3, R11A5.3, R11E3.1, R11F4.3, R11G1.1, R11G1.2, R11H6.5, R12B2.6, R12C12.4, R12C12.6, R12C12.7, R12C12.8, R12E2.8, R12H7.4, R13A1.10, R13A5.11, R13A5.15, R13A5.7, R13D11.4, R13H4.2, R144.10,
R144.11, R144.19, R144.3, R148.5, R148.7, R160.10, R160.4, R193.1, R53.4, rab-1, rab-11.2, rab-14, rab-3, rab-30, rab-37, rab-7, rabn-5, rac-2, rae-1, raga-1, ral-1, ran-5, rap-1, rap-2, rap-3,
ras-1, rbbp-5, rbd-1, rbf-1, rbg-1, rbm-34, rbm-39, rbm-42, rbm-5, rcor-1, rde-3, rdy-2, rec-1, reps-1, rfc-4, rfgp-1, rfip-1, rfp-1, rft-1, rfth-1, rga-1, rga-3, rgr-1, rgs-10, rgs-4,
rgs-6, rgs-8.1, rgs-8.2, rhr-1, ric-3, ric-4, ric-8, rict-1, rif-1.1, rig-3, rig-4, ril-2, rips-1, rlbp-1, rmd-2, rmd-5, rme-4, rmh-1, rml-1, rml-3, rnf-121, rnp-9, rog-1, rol-1, rol-8,
rom-1, rom-3, rotr-1, row-1, rpb-11, rpb-12, rpb-4, rpb-6, rpc-25, rpi-1, rpl-12, rpl-22, rpl-23A.2, rpl-27A, rpl-28, rpl-32, rpl-37A, rpl-38, rpl-42, rpl-5, rpn-11, rpn-6.2, rpoa-12, rpoa-2, rps-11,
rps-14, rps-16, rps-17, rps-18, rps-21, rps-24, rps-27, rps-4, rps-6, rps-7, rpt-1, rrc-1, rrsr-1, rsbp-1, rsd-3, rskn-1, rskn-2, rsp-7, rsr-1, rsr-2, sac-2, sago-2, sams-1, sao-1, sap-140,
sap-49, saps-1, sars-1, sars-2, sas-7, sax-1, scav-1, scav-3, scav-4, scav-6, scc-2, scc-3, scl-1, scl-11, scl-12, scl-17, scl-24, scl-25, scl-3, scl-7, scl-8, scly-1, scm-1, scp-1, scpl-1,
scrm-3, scrm-6, scrm-7, scrm-8, scvp-1, scyl-1, sdc-3, sdf-9, sdhd-1, sdpn-1, sdz-13, sdz-18, sdz-19, sdz-24, sdz-27, sdz-3, sdz-31, sdz-33, sdz-8, sea-2, seb-2, sec-11, sec-16A.2, sec-20, sec-24.1,
sec-31, sec-5, sec-6, sec-61.A, sec-61.G, secs-1, sedl-1, sek-4, sel-15, sel-7, selt-1.1, selt-1.2, ser-5, ser-7, serp-1.2, set-1, set-12, set-14, set-18, set-19, set-20, set-29, set-31, set-4, set-8,
sfrp-1, sft-4, sftb-1, sftb-2, sftd-3, sfxn-1.4, sgk-1, sgo-1, sgt-1, shc-1, shl-1, shw-1, siah-1, sid-3, sike-1, simr-1, ska-1, skp-1, skr-15, skr-16, skr-2, skr-20, skr-21, skr-3, skr-4,
slc-17.1, slc-17.2, slc-17.5, slc-17.7, slc-25A46, slc-28.2, slc-36.1, slc-36.2, slc-36.5, slcf-2, slcr-46.1, sld-2, slfl-3, slfl-4, slt-1, smc-3, smc-5, smcl-1, smcr-8, smf-1, smf-2, smg-1, smg-4, smg-5, smgl-2
